# absent interdigital cell death

Organism: Mus musculus
Source: Mouse Genome Informatics, Mammalian Phenotype annotations of single-gene genotypes

no cells undergo programmed cell death (apoptosis) in the autopod during development, precluding the sculpting of any digits

Genes whose perturbation gives this phenotype (2):
- Ps (polysyndactyly): Ps/Ps PMID:4309830
- Aktip (AKT interacting protein): Fts/Fts<+> PMID:7956835

Identifier: MP:0009875
Synonyms: absent interdigital apoptosis
Parent terms: is a abnormal interdigital cell death
